Organism: Homo sapiens
Source: KEA3, PhosphoSitePlus 2021 library
Content: substrates from PhosphoSitePlus

Substrates (1):
- COL4A3 (collagen type IV alpha 3 chain)

Kinase: COL4A3BP (ceramide transporter 1)
